Organism: Mus musculus
Source: Enrichr library MGI Mammalian Phenotype Level 4 2024
Set type: genes associated with a phenotype
Resource: http://www.informatics.jax.org/

Genes (13):
Acsbg1 Trim37 Dhh Gnrhr INS Sult1e1 Rnf168 Star Nkx2-1 Abca1 Nr0b1 Ddx25 Bdkrb2

Set: Abnormal Leydig Cell Morphology MP:0002786
